Organism: Mus musculus
Source: Alliance of Genome Resources curated wild-type expression
Aspect: anatomical structure

Genes expressed here (10):
- Acta2 (actin alpha 2, smooth muscle, aorta): (TS21, immunohistochemistry) PMID:12629673; (TS22, immunohistochemistry) PMID:12629673
- Atp2a2 (ATPase, Ca++ transporting, cardiac muscle, slow twitch 2): (TS21, immunohistochemistry) PMID:12629673
- Ep300 (E1A binding protein p300): (TS22, immunohistochemistry) PMID:19272189
- Itgb1 (integrin beta 1 (fibronectin receptor beta)): (TS21, RNA in situ) PMID:8821033
- Mtus2 (microtubule associated tumor suppressor candidate 2): (TS23, RNA in situ) PMID:21267068
- Ppp2r5c (protein phosphatase 2, regulatory subunit B', gamma): (TS24, immunohistochemistry) PMID:24425002; (TS21, immunohistochemistry) PMID:24425002
- Prrx2 (paired related homeobox 2): (TS22, RNA in situ) PMID:7577675
- Rapgef5 (Rap guanine nucleotide exchange factor (GEF) 5): (TS22, RNA in situ) PMID:31163262; (TS23, RNA in situ) PMID:31163262
- S100a1 (S100 calcium binding protein A1): (TS22, RNA in situ) PMID:11108964
- Shroom3 (shroom family member 3): (TS22, knock-in reporter) PMID:40920782

Structure: interventricular septum muscular part
Identifier: EMAPA:18247
Parent terms: part of interventricular septum
